# sulfate binding

Organism: Escherichia coli K-12
Source: Gene Ontology annotations
Aspect: molecular function
Evidence codes: IBA biological aspect of ancestor; IDA direct assay; IMP mutant phenotype; NAS non-traceable author statement

Binding to sulfate, SO4(2-), a negatively charged small molecule.

Genes annotated directly (2):
- cysP (thiosulfate/sulfate ABC transporter periplasmic binding protein CysP): enables, IDA PMID:2188959; IBA
- sbp (sulfate/thiosulfate ABC transporter periplasmic binding protein Sbp): enables, IDA PMID:2002055; IMP PMID:7608089; IBA

Complexes and other annotated entities (2):
- Sulfate/thiosulfate ABC transporter complex, sbp variant: enables, NAS PMID:7608089
- Sulfate/thiosulfate ABC transporter complex, cypP variant: enables, NAS PMID:7608089

Identifier: GO:0043199
Parent terms: is a anion binding; is a sulfur compound binding
